melatonin biosynthetic process
Sus scrofa, Gene Ontology annotations

The chemical reactions and pathways resulting in the formation of melatonin (N-acetyl-5-methoxytryptamine).

Identifier: GO:0030187
Synonyms: melatonin anabolism; melatonin biosynthesis; melatonin formation; melatonin synthesis
Parent terms: is a melatonin metabolic process; is a indole-containing compound biosynthetic process; is a hormone biosynthetic process
Aspect: biological process
Evidence codes: IBA biological aspect of ancestor; IEA electronic annotation

Genes annotated directly (1):
- LOC110258194 (acetylserotonin O-methyltransferase): involved in, IBA; IEA
